Gene list: RKO
Species: Homo sapiens
Database: Enrichr library DepMap CRISPR GeneDependency CellLines 2023
Set type: genes whose CRISPR knockout reduces the fitness of a cancer cell line
Resource: https://depmap.org/

Genes (612):
TRNAU1AP IST1 PRUNE1 SLC3A2 OR4N2 COQ2 MDM2 COASY HAX1 ATP5MC2 TXN2 RPL21 PDSS2 TOMM70 ANKRD49 PEX12 LRRC37B TACC3 PPA2 MRPL15 POLR2M RPIA CAD SDHAF2 MTERF4
ALAS1 COQ7 TSFM NDUFAF3 STAMBP MRPL1 KRTAP5-3 HSD17B12 MCAT TRMT61A ACACA UQCRB ITPK1 GPATCH1 ASCC3 RTRAF MTX2 DHODH SLC20A1 DROSHA CCDC12 PTCD1 ARID2 DPCD MED7
ATP5MGL TADA3 TRMT10C HNRNPA1L2 PDE12 VPS36 MALSU1 H2AC21 RPL7L1 ITGB5 ALDOC UVRAG GTPBP10 STK11 KRAS TDP2 HNRNPA1 MDH2 SCYL1 LENG1 NDUFB4 DPY30 SLC25A5 SUCLG1 COX14
HCCS CS MRPS18B HEMK2 PSMG1 TADA1 PPP6R3 ATRN RHBDF1 PDSS1 NDE1 DSTN LSM12 FKBPL LCE2C COX10 ICE2 BTAF1 LLPH DPH2 GATB VPS45 NSUN4 TFB1M CSK
ATP1B3 MCMBP CMC1 LEO1 EAF1 PRCC MRPL48 CXXC1 INTS15 PRDM10 TUBE1 NAA35 RSRC2 SLC25A51 METTL15 MRPS6 RRN3 GOT2 KEAP1 MRM3 OR6C6 MTCH2 ECSIT MRPL11 UTP14A
CAMLG MRPS28 RNF40 FAM25A PPIH CNOT9 MRPS15 GFM1 MRPL28 HIGD2A C1D PARL MED25 FOXRED1 MRPL54 MRPS33 AHCYL1 CHD1 POLR1G AURKAIP1 KRT33A MRPL12 AASDHPPT PITRM1 COX5B
KIF18B PALB2 DHX30 MRPL50 MRPS25 NUTM2A SLC38A2 RPL15 GTPBP8 FZR1 METTL17 CLPX COA6 COX6C SMG1 NDUFS3 MZF1 SLC35A1 EEF1A1 PEX13 MICOS10 NDUFS2 PTK2 TENT4B GOLT1B
COX6B1 ITGAV MRPL58 DNAJC19 NDUFA10 MRPL46 SLC31A1 INTS4 TIMM17A RPUSD3 FCHO2 MMGT1 NDUFB6 CNN2 TEN1 COG7 TEDC2 ATXN10 COX18 NDUFA13 OR1D5 NDUFV2 KRT8 RTN4IP1 CCDC137
MRPS31 SETD1B NDUFB5 MTFMT GLRX5 RNF168 UXS1 LARS2 TAF1D SPRR1B VCF2 JUN HYCC2 RBM10 LAGE3 GRAP MRPS35 EPOP PTBP1 SSX5 CYB5R4 UBE2S TMX2 FH RNASEH2C
PGLS ZNF91 CDC25A PSPC1 ANXA8L1 POLR3D TKT MRPL16 DLD IMMT EARS2 POLG ADAT3 RMND1 TRIM9 RTN3 H2BC26 MLX RRP36 UGP2 DARS2 ANAPC13 STN1 ATP5PO SLIRP
DNAJA1 NDUFB1 MECR RPL35A NDUFA8 UQCR10 SDHB MRPL42 MRPL23 OR2T2 ACAD9 SLC4A7 CARS2 ZCCHC7 POLG2 GPAT2 PSD4 MRPL47 BECN1 SCO2 EFR3A ADAT2 PET117 PEX1 NUP35
CDS2 MTG1 GLUL PFAS MED24 MRE11 NDUFA6 FARS2 SSBP1 SLC7A5 EMC1 MRPL14 TSLIG3B SLC5A3 PTMS SCNM1 CHP1 ZNF273 NDUFA2 PNKP MRPS27 BRCA2 DLAT C8orf33 MIMS1
DLST FCGR1A PABIR1 PPCS CWC25 SNRPD3 POLQ PRPF39 MTRFR NDUFB2 ARID1B NUBPL TMEM11 CLPB NCOA4 FAF2 PDHB DMAC1 SLC25A19 DDX1 PEX6 NDUFAF6 UQCC1 MED15 RRAGC
HEATR3 SLC25A26 COA7 HDAC1 NR2C2AP ZFP36L1 RPL36A UMPS NPM1 SP2 RASA4 COA5 MRPS18C NDUFV1 KCTD10 DNAJC13 DEFB129 COQ3 GCSH DHX29 NDUFS7 EIF5B NOA1 NASP SIGLEC11
RNASEH2A PYURF NDUFA5 INTS13 RARS2 QRSL1 CHKA MBTPS2 COIL ZC3H13 SETDB1 RPL6 MRPL40 MARCHF5 PDCL3 PARS2 CCDC102A NUP37 MRPL3 SLC30A9 RPSA SCO1 BARD1 OXSM WDR36
YME1L1 TIMMDC1 FASN COQ5 MRPL13 MPV17L2 FERMT1 HNRNPA2B1 RBSN CACYBP DRAP1 RPL22L1 SDHA GNPNAT1 ACSL3 DPH6 ABHD11 TPRKB OLA1 IDH3A AKIRIN1 MCPH1 MTRF1L MRM2 DNLZ
DPH1 RNF31 TCERG1 HSD17B10 INTS14 SCAF4 HMBS TAFAZZIN ASPM TUBB4B C18ORF21 MRPS17 SLC2A1 ADSS2 TUBD1 ATP5PF WRN MRPS30 MRPL2 TMSB10 TTC7A HUS1 WARS2 UQCRQ RNASEK
CDK10 SPAG5 ZNF676 CTRB2 NDUFS1 TPK1 CLUH RAD50 NDUFA9 OR1E2 MRPL51 GOLGA6B DMAC2 NDUFC1 HSD17B4 NDUFB8 MRPL19 MRPL9 HARS2 RCC1L MRPS26 SDHAF1 SNRNP48 ERAL1 TTC14
TRIT1 UNC50 COX11 CIRSR BCS1L PPP2R2A GRSF1 MED10 YWHAZ COXFA4 NDUFAF4 LCMT1 OR5AU1 CYC1 C1QBP GLMN LGALS9 TNPO1 NAMPT PEX19 ZFC3H1 STARD7 LIAS NDUFA3 ATP5ME
FAM50A NARS2 POLR1D NFU1 PEA15 COX19 LIPT1 SREBF1 MED23 KDSR FDX1 H2AC7 NDUFAF5 MIPEP BAP1 YTHDF2 CREBBP PRKAA1 DPH5 PYM1 PIK3CA MRPL20 RPL23A SMS MRPL17
NDUFA1 RFK PRAMEF18 CEP350 MT1F OR4K1 PPCDC PIK3R4 IPPK METTL1 IPO4 COA3 KNTC1 BRAP PNISR SSR2 NDUFB11 KRTAP21-1 NDUFAF7 TSEN34 MTO1 ATP5MG IER3IP1 VEZT HEXIM1
RBM15 CEP97 TRIM33 RPS2 TRUB2 GADD45GIP1 RPUSD4 EMC4 RPS10 POT1 CA5A CKS2 COX4I1 PEX10 AIFM1 GFM2 MRPL44 NXT1 RPL13A CAND1 MRPS7 BRAF PGM3 XRCC2 TIMM8A
ARMCX6 TOR2A PPP6C HSPA14 WDR70 PMVK NMNAT1 MRPS9 ISCA1 LCE1F GATC MYBL2 ATP6V0E1 MRPL18 ORC3 FASTKD5 TRIM61 GET1 TIPRL UBR5 DDX28 ZFR PDCD5 SUMO2 AARS2
PMM2 UBIAD1 NOSIP CYB5B FAR2 MTIF2 HSF1 MRPL24 TEFM MTHFD1 PDHA1 SOWAHC ABCD1 MED19 PBRM1 TRIM28 TWNK CEPT1 NPEPPS MATR3 CAB39 NIPBL NGRN COX15 FOSL1
FPGS TAF13 CEP295 ASH2L TADA2A PRORP UBE2V1 XRCC4 ALAD PIGS IBA57 SPRING1
